establishment of Golgi localization (GO:0051683)
Drosophila melanogaster, FlyEnrichr library GO Biological Process GeneRIF Predicted zscore

Set type: genes predicted for the term from their co-expression with genes already linked to it

Genes (57):
Gprk2, brk, wnd, ec, Cad99C, EcR, kug, lz, ed, klar, Rme-8, tkv, Tollo, crb, AP-1gamma, ds, Eph, zip, Nipped-A, AGO1, ihog, mTor, dlp, N, sinu,
sdk, Fas3, bowl, Ubr3, heph, ft, Ptp10D, DIP2, Csk, Nrx-IV, Fak, shg, Nipped-B, PlexA, g, Kdm2, Ask1, sd, bab1, tud, Psi, Sema2b, disp, eIF4G1, psq,
Wnt5, Cirl, Dhc64C, osk, DCP2, PlexB, 18w
